# response to TNF agonist

Organism: Rattus norvegicus
Source: Gene Ontology annotations
Aspect: biological process
Evidence codes: IEA electronic annotation; ISO sequence orthology

Any process that results in a change in state or activity of a cell or an organism (in terms of movement, secretion, enzyme production, gene expression, etc.) as a result of a TNF agonist stimulus.

Genes annotated directly (2):
- Rps3l1 (ribosomal protein S3 like 1): involved in, IEA
- Rps3 (ribosomal protein S3): involved in, ISO

Identifier: GO:0061481
Parent terms: is a response to chemical
